Organism: Saccharomyces cerevisiae S288C
Source: Gene Ontology annotations
Aspect: molecular function
Evidence codes: IBA biological aspect of ancestor; IDA direct assay; IEA electronic annotation

Genes annotated directly (6):
- TRM2 (tRNA (uracil(54)-C(5))-methyltransferase): enables, IDA PMID:17205207
- MRE11 (MRX complex nuclease subunit): enables, IBA
- RAD2 (ssDNA endodeoxyribonuclease RAD2): enables, IDA PMID:8247134; IBA
- DNA2 (bifunctional ATP-dependent DNA helicase/ssDNA endodeoxyribonuclease DNA2): enables, IDA PMID:23671118; IDA PMID:9756935; IEA
- RAD1 (ssDNA endodeoxyribonuclease RAD1): contributes to, IDA PMID:8253764
- RAD10 (DNA repair protein RAD10): contributes to, IDA PMID:8253764

GO term: single-stranded DNA endonuclease activity
Catalysis of the hydrolysis of ester linkages within a single-stranded deoxyribonucleic acid molecule by creating internal breaks.
Identifier: GO:0000014
Synonyms: single-stranded DNA endodeoxyribonuclease activity
Parent terms: is a DNA endonuclease activity; is a hydrolase activity, acting on ester bonds
Child terms with annotated genes: 3' overhang single-stranded DNA endonuclease activity (1)
